# PRKACA (protein kinase cAMP-activated catalytic subunit alpha)

Organism: Homo sapiens
Source: KEA3, GTEx.coexp library
Content: genes co-expressed with the kinase across GTEx samples

Co-expressed genes (300):
AAMDC, ACADM, ACO2, ACTN2, ADPRHL1, ADSS1, AK1, ALDOA, ALKBH5, ALPK2, ALPK3, ANKRD9, ANO5, APOBEC2, ART3, ASB10, ASB11, ASB15, ASB2, ASB8, ATP2A2, ATP5F1C, ATP5F1D, ATP5MC1, ATP5PD,
ATP5PF, ATP5PO, BTBD1, C19orf47, CAND2, CASQ2, CAV3, CAVIN4, CFL2, CHCHD10, CHCHD3, CISD1, CKMT2, CLIC5, CMYA5, COPS4, COPS5, COQ10A, COQ3, COQ6, COQ7, COQ8A, COQ9, COX10, COX17,
COX5A, COX5B, COX6A2, COX6B1, COX7A1, COX7B, CPT1B, CS, CSRP3, CYC1, CYCS, DCAF6, DCUN1D2, DDO, DGLUCY, DHRS7C, DLAT, DLD, DMAC1, DNAJC19, DNASE1L1, DOK7, DPF3, DTWD2, DUSP26,
DUSP3, ECH1, ECSIT, EEF1A2, EIF1B, EIF2B3, EMC6, ENDOG, ENO3, EPS15L1, ETFDH, EYA4, FABP3, FASTKD5, FBXO40, FH, FHOD3, FILIP1, FITM1, FMC1, FNDC5, FSD2, FUNDC2, FXN, FXR2,
GMPR, GOT1, GOT2, GPD1L, GTF3A, GTF3C6, GYS1, HADHA, HADHB, HAX1, HCCS, HHATL, HRC, HSDL2, HSF2, HSPB2, HSPB3, HSPB7, IDH3A, IDI2-AS1, IMMT, ITGB1BP2, KBTBD12, KGD4, KLHL31,
LDB3, LINC01128, LMOD2, LMOD3, LRRC14B, LRRC2, LRRC39, LSMEM2, MACROD1, MALSU1, MAPDA, MAPKAPK3, MB, MDH2, MFN2, MLH1, MLIP, MLYCD, MRPL15, MRPL2, MRPL33, MRPL46, MRPS22, MRPS28, MRPS7,
MRPS9, MSRB2, MTFR1L, MTIF3, MTLN, MYH7, MYL2, MYLK3, MYO18B, MYOM1, MYOM2, MYOM3, MYOZ2, MYPN, NDUFA1, NDUFA12, NDUFA2, NDUFA6, NDUFA7, NDUFA8, NDUFA9, NDUFAB1, NDUFAF1, NDUFAF5, NDUFB1,
NDUFB10, NDUFB11, NDUFB3, NDUFB4, NDUFB5, NDUFB6, NDUFB7, NDUFB9, NDUFC1, NDUFS1, NDUFS2, NDUFS4, NDUFS6, NDUFS7, NDUFS8, NDUFV2, NDUFV3, NFE2L1, NFU1, NIPSNAP2, NIPSNAP3B, NMRK2, NNT, NRAP, NT5C1A,
OBSCN, OGDH, OPA3, PACSIN3, PARVB, PDE4DIP, PDHA1, PDHB, PDHX, PDK2, PDLIM5, PEBP4, PERM1, PFKM, PGM1, PHYH, PLPP7, POLDIP2, POLR2J, POLR3GL, POPDC1, POPDC2, POPDC3, PPP1R3A, PPP2R3B,
PRADC1, PRKAA2, PRKAG1, PRKN, PROB1, PTGES2, PTGES3L, PTP4A3, RBM24, RILPL1, RNFT1-DT, RPL3L, RPP14, RRAGD, RTN4IP1, S100A1, SAMM50, SDHA, SDHB, SGCA, SGCG, SH3BGR, SIRT5, SLC25A11, SLC25A12,
SLC25A4, SLC2A4, SMIM26, SMIM30, SMPX, SMYD1, SNAPIN, SPAG7, SRL, SRPK3, STYXL2, SUCLA2, SYNPO, SYNPO2L, TCAP, TIMM21, TIMM8B, TIMMDC1, TMEM143, TMEM182, TMEM38B, TMOD1, TNNC1, TRDN, TRIM54,
TRPT1, TXLNB, UBE2D3-AS1, UBE2D4, UBR3, UNC45B, UQCC1, UQCC2, UQCC5, UQCR10, UQCR11, UQCRB, UQCRC1, UQCRC2, UQCRFS1, UQCRQ, USP13, USP28, VDAC3, VWA8, XTBD1, YAF2, ZC3HC1, ZNF106, ZSCAN16-AS1
